bronchiectasis 2
Xenopus laevis, Alliance of Genome Resources disease annotations

A bronchiectasis that has material basis in mutation in the gene encoding the alpha subunit of the epithelial sodium channel.

Identifier: DOID:0080527
Synonyms: BESC2; Bronchiectasis with or without Elevated Sweat Chloride 2; IDIOPATHIC BRONCHIECTASIS
Parent terms: is a autosomal dominant disease; is a bronchiectasis
Evidence codes: IEA electronic annotation

Associated genes (2):
- scnn1a.L (sodium channel, non voltage gated 1 alpha subunit L homeolog): implicated via orthology, IEA based on SCNN1A (Hsa)
- scnn1a.S (sodium channel, non voltage gated 1 alpha subunit S homeolog): implicated via orthology, IEA based on SCNN1A (Hsa)
